Phenotype: resistance to chemicals: decreased (ruthenium red)
Species: Saccharomyces cerevisiae S288C
Database: Saccharomyces Genome Database phenotype annotations
Parent terms: is a resistance to chemicals: decreased

Genes whose perturbation gives this phenotype (3):
- RCY1 (Rcy1p): null, large-scale survey PMID:10407277
- RTT106 (Rtt106p): null, large-scale survey PMID:10407277
- TLG2 (t-SNARE syntaxin TLG2): null, large-scale survey PMID:10407277
